# positive regulation of bicellular tight junction assembly (GO:1903348)

Organism: Mus musculus
Source: miEAA, GO Annotations indirect mature

microRNAs (3):
mmu-miR-694, mmu-miR-5101, mmu-miR-155-5p
